Cell type: Neuron, Bladder
Species: Homo sapiens
Database: CellMarker 2.0
Cell Ontology: CL:0000540
Papers: Single-Cell Transcriptomic Map of the Human and Mouse Bladders. Journal of the American Society of Nephrology : JASN 2019 (PMID 31462402)
Tissue: Bladder
Condition: normal

Marker genes (1):
- GPM6A (glycoprotein M6A): experiment (PMID 31462402)
